GO term: very long-chain fatty acid-CoA ligase activity
Species: Canis lupus familiaris
Database: Gene Ontology annotations
Description: Catalysis of the reaction: a very long-chain fatty acid + ATP + CoA = a very long-chain fatty acyl-CoA + AMP + diphosphate. A very long-chain fatty acid has an aliphatic tail containing more than 22 carbons.
Identifier: GO:0031957
Synonyms: very-long-chain fatty acid-CoA ligase activity; very-long-chain-fatty-acid-CoA ligase activity
Parent terms: is a fatty acid-CoA ligase activity
Aspect: molecular function
Evidence codes: IEA electronic annotation

Genes annotated directly: enables, IEA (5):
ACSBG1, ACSF3, ACSL4, SLC27A3, SLC27A6
